Organism: Drosophila melanogaster
Source: Gene Ontology annotations
Aspect: biological process
Evidence codes: IBA biological aspect of ancestor

Genes annotated directly (1):
- mv (mauve): involved in, IBA

Further genes annotated to more specific terms (79):
Abd-B alpha-Man-IIa alpha-Man-IIb ATP7 b B-H1 B-H2 bab1 bi Blos1 Blos2 Blos3 Blos4 Burs bw ca car cd CG14562 cl cn Cnx99A Culd Ddc DhpD
dor dsx Duox Dysb e EMC3 eya fdl g Hexo1 hh Hn HPS4 Muted ninaA ninaB ninaD ninaG or ovo p PAPLA1 pinta Pldn ple
pn pr Pu Rab2 Rab32 rb rdhB roh ry santa-maria sdk se Shrm Snapin Socs36E speck st stw t Torsin Trhn v Vps16A w Xport-A
y yellow-f yellow-f2 Ype

GO term: pigmentation
The accumulation of pigment in an organism, tissue or cell, either by increased deposition or by increased number of cells.
Identifier: GO:0043473
Parent terms: is a biological_process
Child terms with annotated genes: cellular pigmentation (22); ocellus pigmentation (3); pigment metabolic process involved in pigmentation (30); pigment accumulation (8); developmental pigmentation (66)
